# Tylosis

Organism: Homo sapiens
Source: Enrichr library Rare Diseases GeneRIF ARCHS4 Predictions
Set type: genes associated with a disease
Resource: https://www.ncbi.nlm.nih.gov/gene/about-generif

Genes (200):
A2ML1, AADACL2, ABCA12, ADGRF4, AHNAK2, ALDH3B2, ALOX12B, ALOXE3, ALS2CL, ANXA8, ANXA8L1, AQP3, ASPRV1, BICDL2, BPIFC, C1orf116, CALML3, CALML5, CAPNS2, CARD18, CASP14, CDC42BPG, CDSN, CERS3, CLCA2,
CLDN1, CLTB, CNFN, CNOT12, COL17A1, CRCT1, CRYBG2, CST6, CSTA, CTC-518B2.8, CWH43, DEFB4A, DEFB4B, DMKN, DSC1, DSC2, DSC3, DSG1, DSG3, DSP, DUOXA1, EHF, EPN3, EPPK1, EPS8L1,
EPS8L2, EVPL, FAM25A, FAT2, FGFBP1, FLG, FLG2, FOXN1, GJB2, GJB3, GJB4, GJB5, GJB6, GLTP, GPR87, GRHL3, GSDMA, HR, IFFO2, IL20RB, IL36G, IL36RN, IL37, IRF6, ITPKC,
IVL, JUP, KCNK7, KCTD11, KLF5, KLK10, KLK13, KLK5, KLK7, KLK8, KPLCE, KPRP, KRT1, KRT10, KRT14, KRT16, KRT16P3, KRT17, KRT2, KRT23, KRT5, KRT6A, KRT6B, KRT6C, KRT75,
KRT77, KRTDAP, LAD1, LCE1A, LCE1B, LCE1C, LCE1E, LCE1F, LCE2A, LCE2B, LCE2C, LCE2D, LCE3D, LCE3E, LCE5A, LCE6A, LGALS7, LGALS7B, LIPM, LORICRIN, LY6D, LY6G6C, LYPD3, MAP3K6, MINK1,
NCCRP1, NDRG1, NECTIN1, NECTIN4, NHSL3, NLRP10, PERP, PGLYRP3, PGLYRP4, PI3, PKP1, PKP3, PLA2G2F, PLA2G4E, PLA2G4F, PNLIPRP3, POF1B, PPARD, PPL, PPP1R13L, PROM2, PRSS22, PSAPL1, RAB25, RARG,
RNASE7, RNF39, RP1-20N18.10, S100A14, S100A7, S100A7A, SACK1B, SACK1C, SACK1G, SACK1H, SBSN, SCEL, SDC1, SDCBP2, SDR9C7, SERPINA12, SERPINB12, SERPINB13, SERPINB4, SERPINB5, SERPINB7, SFN, SH3RF2, SLC10A6, SLURP1,
SNX33, SPINK5, SPINT1, SPRR1A, SPRR1B, SPRR2A, SPRR2B, SPRR2D, SPRR2E, SPRR2F, SPRR2G, SULT2B1, TACSTD2, TGM1, TGM3, TMBIM1, TMEM79, TMPRSS13, TNS4, TP63, TRIM29, WFDC12, WFDC5, XKRX, ZNF750
